epinephrine secretion
Macaca mulatta, Gene Ontology annotations

The regulated release of epinephrine by a cell. Epinephrine is a catecholamine hormone secreted by the adrenal medulla and a neurotransmitter, released by certain neurons and active in the central nervous system.

Identifier: GO:0048242
Synonyms: adrenaline secretion
Parent terms: is a catecholamine secretion
Aspect: biological process
Evidence codes: IBA biological aspect of ancestor

Genes annotated directly (1):
- VIP (vasoactive intestinal peptide): involved in, IBA
